Kinase: RPS6KA1 (ribosomal protein S6 kinase A1)
Species: Homo sapiens
Database: KEA3, GTEx.coexp library
Content: genes co-expressed with the kinase across GTEx samples

Co-expressed genes (300):
ABTB1, ACAP1, ADAM8, ADGRE1, ADGRE2, ADGRE3, ADGRG3, AGTRAP, ALOX5, ALOX5AP, ALPL, AOAH, AP5B1, APBB1IP, APOBEC3A, APOBR, AQP9, ARHGAP25, ARHGAP30, ARHGAP45, ARHGAP9, ARHGDIB, ARL11, ARMC7, ARPC1B,
ARPC4, ARRB2, B9D2, BIN2, BST1, C16orf54, C19orf38, C1orf162, C3orf62, C3orf86P, C5AR2, CARD16, CARD8-AS1, CARD9, CASP1, CASP5, CASP8, CCNJL, CCR1, CCR2, CD300C, CD300LF, CD33, CD53, CDA,
CDC42SE1, CEACAM21, CEACAM3, CEACAM4, CFP, CIDEB, CKLF, CLEC4A, CLEC4E, CNPY3, CORO1A, COTL1, CPPED1, CR1, CSF2RA, CSF2RB, CSF3R, CST7, CXCR1, CXCR2, CYB5R4, CYBA, CYBC1, CYRIB, CYTH4,
DEF6, DHRS13, DOK3, DPEP2, EFHD2, EVI2B, FAM157A, FCER1G, FCGR1BP, FCGR2A, FERMT3, FFAR2, FGD3, FGR, FLOT2, FMNL1, FPR1, FPR2, FRAT1, FRAT2, FUT7, FYB1, GAPT, GCA, GIMAP2,
GLT1D1, GMFG, GMIP, GPR132, GPR141, GPR65, GPSM3, GRAP2, GRK6, H3-3A, HAUS4, HBA2, HBB, HCG27, HCK, HCLS1, HK3, HLA-B, HLA-C, HRH2, ICAM3, IFITM2, IGFLR1, IGSF6, IKZF1,
IL10RB, IL17RA, IL18RAP, IL2RG, IMPDH1, ITGAM, ITGAX, ITGB2, ITGB2-AS1, JAK3, JAML, KCNE1, KCNE3, LAPTM5, LAT2, LCP1, LILRA1, LILRA2, LILRA5, LILRA6, LILRB2, LILRB3, LIMD2, LINC00528, LINC00937,
LINC01270, LINC01410, LINC02285, LINC02908, LITAF, LPAR2, LRRC25, LSP1, LST1, LYN, MCTP2, MEFV, MILR1, MOB3A, MSL3, MSRB1, MXD3, MYD88, MYO1F, NAIP, NCF1, NCF1B, NCF1C, NCF2, NCF4,
NCF4-AS1, NCR1, NFAM1, NFE2, NFE4, NLRC4, NLRP12, NME8, NMI, NPL, OSCAR, OSTF1, P2RY13, PADI4, PEAK3, PELATON, PFKFB4, PGS1, PIK3CD, PIK3CD-AS1, PIK3CG, PIK3R5, PILRA, PIRAT1, PLBD1,
PLXNC1, PPM1M, PRAM1, PRKCD, PRR13, PSMB8-AS1, PSTPIP1, PTAFR, PTPN6, PTPRJ, PYCARD, PYGL, QTGAL, RAB43, RAC2, RARA-AS1, RASGRP4, REM2, RGL4, RGS18, RGS19, RHOG, RIN3, RINL, RIPK3,
RIPOR2, RNASE6, RNASET2, RNF149, RNF166, S100Z, S1PR4, SAMSN1, SASH3, SCML4, SECTM1, SELL, SELPLG, SEMA4A, SHKBP1, SIGLEC14, SIGLEC5, SIGLEC7, SIGLEC9, SIRPB1, SIRPB2, SLA, SLC12A9, SLC22A4, SLC9A8,
SMAP2, SNX20, SOWAHD, SP110, SPI1, ST20, ST8SIA4, STK17B, STX10, STX3, STXBP2, SYK, TASL, TBC1D10C, TBXAS1, THEMIS2, TIPE2, TLR1, TLR2, TLR5, TLR6, TLR8, TLR9, TMEM150B, TNFRSF10C,
TNFSF13B, TNFSF8, TPK1, TRAF3IP3, TREM1, TREML2, TREML3P, TRIM21, TRIM25, TSEN34, TUBB1, TYROBP, UNC13D, UNC93B1, USB1, VASP, VAV1, VIM-AS1, VSIR, WAS, XKR8, XPO6, ZDHHC18, ZNF467, ZNF746
